# Aplasia/Hypoplasia of the phalanges of the 2nd toe

Organism: Homo sapiens
Source: Human Phenotype Ontology gene annotations

Genes with this phenotype in their diseases (2):
- ATP6V1B2 (ATPase H+ transporting V1 subunit B2): DOORS syndrome (ORPHA:79500, frequent)
- TBC1D24 (TBC1 domain family member 24): DOORS syndrome (ORPHA:79500, frequent)

Further genes annotated to more specific terms (2):
- KCNN3 (potassium calcium-activated channel subfamily N member 3)
- MAP3K20 (mitogen-activated protein kinase kinase kinase 20)

Identifier: HP:0010347
Synonyms: Absent/small bones of 2nd toe; Absent/underdeveloped bones of 2nd toe
Parent terms: is a Aplasia/Hypoplasia of the phalanges of the toes; is a Abnormal 2nd toe phalanx morphology
Child terms with annotated genes: Aplasia/Hypoplasia of the distal phalanx of the 2nd toe (2); Aplasia of the phalanges of the 2nd toe (1)
